# PMC2869521__F1

Organism: Homo sapiens
Source: Harmonizome dataset PFOCR Pathway Figure Associations 2024
Set type: pathway
Association: protein-pathway associations extracted from figures in published literature
Measurement: association by literature curation

Role of BCR signaling to NFKB in ABC DLBCL (Pathway Figure Optical Character Recognition, )

Genes (10):
CD79A CD79B CARD11 MTOR BTK TAB2 TRAF6 BLNK BCR SYK

Study: PMC2869521
Link: https://pfocr.wikipathways.org/figures/PMC2869521__F1.html
